Pathway: Glycolysis
Species: Homo sapiens
Database: PathWhiz, Enrichment Map gene sets
Identifier: PW000146

Genes (14):
ALDOA, PKLR, PGAM2, GPI, G6PC1, GALM, HK2, PGK1, BPGM, SLC2A2, PGAM1, ENO1, GAPDH, PFKM
